Organism: Homo sapiens
Source: Harmonizome dataset GeneRIF Biological Term Annotations
Set type: biological term
Association: gene-biological term associations from literature-supported statements describing functions of genes
Measurement: association by literature curation

Genes (24):
IGF1R, MLANA, MKI67, RET, CD34, WT1, CDKN2A, NGFR, SLC29A4, SLC35B3, COL1A2, SLC35B2, MDM2, CALD1, SOX10, SDC1, BRAF, EWSR1, PALLD, FAP, PHLDA1, GUCY2C, SMTN, SUFU

Gene list: desmoplastic
